Compound: stepholidine
Species: Homo sapiens
Database: DSigDB
Evidence: Therapeutic Target Database

Inhibitor (4):
DRD3, DRD5, DRD4, DRD1
